Prolonged G2 phase of cell cycle
Homo sapiens, Human Phenotype Ontology gene annotations

Identifier: HP:0003214
Parent terms: is a Abnormality of the cell cycle

Genes with this phenotype in their diseases (4):
- FANCA (FA complementation group A): Fanconi anemia complementation group A (OMIM:227650)
- FANCC (FA complementation group C): Fanconi anemia complementation group C (OMIM:227645)
- FANCD2 (FA complementation group D2): Fanconi anemia complementation group D2 (OMIM:227646)
- FANCE (FA complementation group E): Fanconi anemia complementation group E (OMIM:600901)
